microRNA set: forebrain development (GO:0030900)
Species: Mus musculus
Database: miEAA, GO Annotations indirect mature

microRNAs (165):
mmu-miR-9-5p, mmu-miR-146a-5p, mmu-miR-342-3p, mmu-miR-125a-3p, mmu-miR-203-5p, mmu-miR-495-3p, mmu-miR-30e-5p, mmu-miR-139-5p, mmu-miR-467g, mmu-miR-329-3p, mmu-miR-494-3p, mmu-miR-126a-5p, mmu-miR-343, mmu-miR-3102-3p, mmu-miR-466e-3p, mmu-miR-31-5p, mmu-miR-3071-5p, mmu-miR-3572-3p, mmu-miR-183-5p, mmu-miR-3064-5p, mmu-miR-5101, mmu-miR-692, mmu-miR-466k, mmu-miR-669a-3p, mmu-miR-452-3p,
mmu-miR-15a-5p, mmu-miR-664-3p, mmu-let-7b-5p, mmu-miR-181c-5p, mmu-miR-206-3p, mmu-miR-24-3p, mmu-miR-181b-5p, mmu-miR-1264-3p, mmu-miR-709, mmu-miR-1952, mmu-miR-200c-3p, mmu-miR-504-5p, mmu-miR-466f-3p, mmu-miR-34a-5p, mmu-miR-320-3p, mmu-miR-207, mmu-miR-146b-5p, mmu-miR-3090-3p, mmu-miR-3473a, mmu-miR-302a-3p, mmu-miR-3470a, mmu-miR-1298-5p, mmu-miR-741-3p, mmu-miR-106a-5p, mmu-miR-3087-3p,
mmu-miR-1955-5p, mmu-miR-377-3p, mmu-miR-184-3p, mmu-miR-10b-5p, mmu-miR-340-5p, mmu-miR-694, mmu-miR-136-5p, mmu-miR-706, mmu-miR-466l-5p, mmu-miR-717, mmu-miR-106b-5p, mmu-miR-3095-3p, mmu-miR-466m-3p, mmu-miR-1b-5p, mmu-miR-200a-3p, mmu-miR-466f, mmu-miR-568, mmu-miR-425-5p, mmu-miR-128-3p, mmu-miR-210-3p, mmu-miR-680, mmu-miR-698-3p, mmu-miR-34c-5p, mmu-miR-181d-5p, mmu-miR-541-5p,
mmu-miR-181a-5p, mmu-miR-3093-5p, mmu-miR-17-5p, mmu-miR-574-5p, mmu-miR-431-5p, mmu-miR-543-3p, mmu-miR-122-5p, mmu-miR-669c-3p, mmu-miR-22-3p, mmu-miR-882, mmu-miR-712-5p, mmu-miR-301b-3p, mmu-miR-466i-3p, mmu-miR-742-3p, mmu-miR-669o-3p, mmu-miR-149-5p, mmu-miR-16-5p, mmu-miR-205-5p, mmu-miR-1194, mmu-miR-3963, mmu-miR-290a-5p, mmu-miR-690, mmu-miR-1894-5p, mmu-miR-7a-5p, mmu-miR-344d-3p,
mmu-miR-295-5p, mmu-miR-362-3p, mmu-miR-410-3p, mmu-miR-3059-5p, mmu-miR-687, mmu-miR-34a-3p, mmu-miR-324-3p, mmu-miR-466q, mmu-miR-26a-5p, mmu-miR-1192, mmu-miR-672-3p, mmu-miR-669n, mmu-miR-466d-3p, mmu-miR-129-5p, mmu-miR-665-3p, mmu-miR-19a-3p, mmu-miR-344e-3p, mmu-miR-292a-5p, mmu-miR-669a-3-3p, mmu-miR-297a-5p, mmu-miR-146a-3p, mmu-miR-96-5p, mmu-miR-1199-5p, mmu-miR-590-3p, mmu-miR-1948-3p,
mmu-miR-20a-5p, mmu-miR-466p-3p, mmu-miR-185-5p, mmu-miR-125b-1-3p, mmu-miR-466b-3p, mmu-miR-466o-3p, mmu-miR-466i-5p, mmu-miR-23a-3p, mmu-miR-297b-3p, mmu-miR-466c-3p, mmu-miR-380-3p, mmu-miR-876-5p, mmu-miR-182-5p, mmu-miR-434-3p, mmu-miR-133a-3p, mmu-miR-294-5p, mmu-miR-124-3p, mmu-miR-339-5p, mmu-miR-291a-3p, mmu-miR-3473c, mmu-miR-1a-3p, mmu-miR-466d-5p, mmu-miR-124-5p, mmu-miR-10a-5p, mmu-miR-467f,
mmu-miR-669c-5p, mmu-miR-298-5p, mmu-miR-758-3p, mmu-miR-135a-5p, mmu-miR-223-3p, mmu-miR-34b-5p, mmu-miR-466a-3p, mmu-miR-7b-5p, mmu-miR-3085-3p, mmu-miR-1912-3p, mmu-miR-200b-3p, mmu-miR-3086-3p, mmu-miR-3065-5p, mmu-miR-150-5p, mmu-miR-669e-5p
